Set: SWP1
Species: Saccharomyces cerevisiae
Database: YeastEnrichr library PPI Hubs BioGRID 2018
Set type: interaction partners of the named gene

Genes (77):
- SRO9 (Sro9p)
- UIP4 (Uip4p)
- PAB1 (polyadenylate-binding protein)
- CCW12 (Ccw12p)
- ERG11 (sterol 14-demethylase)
- RPL4A (60S ribosomal protein uL4 RPL4A)
- YET1 (Yet1p)
- SUR2 (sphingosine hydroxylase)
- ERP1 (Erp1p)
- KRE1 (Kre1p)
- SSA2 (Hsp70 family chaperone SSA2)
- OST4 (olichyl-diphosphooligosaccharide--protein glycotransferase OST4)
- OST3 (dolichyl-diphosphooligosaccharide--protein glycotransferase OST3)
- SSA1 (Hsp70 family ATPase SSA1)
- SMF2 (divalent metal ion transporter SMF2)
- ESBP6 (Esbp6p)
- PKC1 (protein kinase C)
- HNM1 (Hnm1p)
- GTT1 (bifunctional glutathione transferase/peroxidase)
- AYR1 (acylglycerone-phosphate reductase)
- NSG1 (Nsg1p)
- OST1 (dolichyl-diphosphooligosaccharide--protein glycotransferase subunit OST1)
- OST6 (dolichyl-diphosphooligosaccharide--protein glycotransferase)
- TPO1 (polyamine transporter TPO1)
- STT3 (dolichyl-diphosphooligosaccharide--protein glycosyltransferase subunit STT3)
- YPC1 (phytoceramidase)
- NAB2 (mRNA-binding protein NAB2)
- CPT1 (diacylglycerol cholinephosphotransferase)
- SEC61 (translocon subunit SEC61)
- GSF2 (Gsf2p)
- RER2 (ditrans,polycis-polyprenyl diphosphate synthase)
- ATR2 (Atr2p)
- ORM2 (sphingolipid homeostasis protein ORM2)
- CDC19 (pyruvate kinase CDC19)
- WBP1 (dolichyl-diphosphooligosaccharide-protein glycotransferase)
- TEF2 (translation elongation factor EF-1 alpha)
- SSH1 (Ssh1p)
- PFA5 (palmitoyltransferase PFA5)
- ERV25 (Erv25p)
- PPZ1 (salt homeostasis regulator)
- BFR1 (Bfr1p)
- TDH3 (glyceraldehyde-3-phosphate dehydrogenase (phosphorylating) TDH3)
- DIP5 (dicarboxylic amino acid permease)
- SBH1 (Arf family guanine nucleotide exchange factor SBH1)
- DED1 (DEAD-box ATP-dependent RNA helicase DED1)
- SWP1 (dolichyl-diphosphooligosaccharide-protein glycotransferase)
- ILM1 (Ilm1p)
- LAG1 (sphingosine N-acyltransferase LAG1)
- PUF2 (Puf2p)
- SLF1 (Slf1p)
- ELO2 (fatty acid elongase ELO2)
- SSS1 (translocon subunit SSS1)
- SHR3 (Shr3p)
- YJR015W (uncharacterized protein)
- ALG5 (dolichyl-phosphate beta-glucosyltransferase)
- ELO3 (fatty acid elongase ELO3)
- CAB3 (phosphopantothenoylcysteine decarboxylase complex subunit CAB3)
- MSC7 (meiotic recombination directing protein)
- HOL1 (Hol1p)
- MST27 (DUP240 family protein MST27)
- SIS2 (phosphopantothenoylcysteine decarboxylase complex subunit SIS2)
- SPC2 (signal peptidase complex subunit SPC2)
- CPR4 (peptidylprolyl isomerase family protein CPR4)
- FET3 (ferroxidase FET3)
- SSB1 (Hsp70 family ATPase SSB1)
- SND3 (Snd3p)
- ERP4 (Erp4p)
- VMA16 (H(+)-transporting V0 sector ATPase subunit c'')
- IFA38 (ketoreductase)
- DCW1 (putative mannan endo-1,6-alpha-mannosidase)
- SRP102 (Signal recognition particle receptor subunit beta)
- PMP3 (Pmp3p)
- UIP3 (DUP240 family protein UIP3)
- EMC5 (Emc5p)
- ARF1 (Arf family GTPase ARF1)
- YIL108W (putative metalloendopeptidase)
- SSE1 (adenyl-nucleotide exchange factor SSE1)
